Organism: Rattus norvegicus
Source: Rat Genome Database disease ontology annotations
Evidence codes: IEP expression pattern; ISO sequence orthology; ISS sequence or structural similarity

Genes annotated directly (14):
- Cast (calpastatin): ISO PMID:15863237
- Cat (catalase): IEP PMID:23232760
- Col1a1 (collagen type I alpha 1 chain): ISO from ClinVar PMID:25741868
- G6pd (glucose-6-phosphate dehydrogenase): IEP PMID:24488205
- Grin2b (glutamate ionotropic receptor NMDA type subunit 2B): ISO PMID:16153867
- Hnf1a (HNF1 homeobox A): ISS from MouseDO
- Nefh (neurofilament heavy chain): IEP PMID:7507064
- Nsun2 (NOP2/Sun RNA methyltransferase 2): ISO from ClinVar PMID:25741868
- Pah (phenylalanine hydroxylase): ISO from CTD; ISO from OMIM; ISO from ClinVar PMID:10196714; 17 more
- Pcbd1 (pterin-4 alpha-carbinolamine dehydratase 1): ISO from ClinVar
- Pi4ka (phosphatidylinositol 4-kinase alpha): ISO from ClinVar
- Pts (6-pyruvoyl-tetrahydropterin synthase): ISO PMID:8178819
- Qdpr (quinoid dihydropteridine reductase): ISO from ClinVar PMID:10408783; ISO PMID:2116088; ISO from CTD PMID:25526675
- Slc7a5 (solute carrier family 7 member 5): ISO from ClinVar

Further genes annotated to more specific terms (3):
Dnajc12 Gch1 Psph

Disease: phenylketonuria
An amino acid metabolic disorder that is characterized by a mutation in the gene for the hepatic enzyme phenylalanine hydroxylase (PAH), rendering it nonfunctional.
Identifier: DOID:9281
Synonyms: atypical phenylketonuria; atypical PKU; BH4 deficiency; classical phenylketonuria; Folling's disease; Folling Disease
Parent terms: is a Metabolic Brain Diseases, Inborn; is a amino acid metabolic disorder
Child terms with annotated genes: BH4-deficient hyperphenylalaninemia C (1); BH4-deficient hyperphenylalaninemia D (1); BH4-deficient hyperphenylalaninemia A (2); BH4-deficient hyperphenylalaninemia B (2); HYPERPHENYLALANINEMIA, MILD, NON-BH4-DEFICIENT (1); Maternal Phenylketonuria (2); Hyperphenylalaninemia, BH4-Deficient, due to Partial PTS Deficiency (1)
